microRNA set: interleukin-17 receptor activity (GO:0030368)
Species: Mus musculus
Database: miEAA, GO Annotations indirect mature

microRNAs (33):
- mmu-miR-290a-5p
- mmu-miR-694
- mmu-miR-871-5p
- mmu-miR-1942
- mmu-miR-1927
- mmu-miR-292a-5p
- mmu-miR-1192
- mmu-miR-136-5p
- mmu-miR-378a-3p
- mmu-miR-709
- mmu-miR-466i-3p
- mmu-miR-466h-3p
- mmu-miR-199a-5p
- mmu-miR-362-3p
- mmu-miR-338-5p
- mmu-miR-3082-5p
- mmu-miR-23b-3p
- mmu-miR-7b-5p
- mmu-miR-1946a
- mmu-miR-669f-3p
- mmu-miR-681
- mmu-miR-3099-3p
- mmu-miR-495-3p
- mmu-miR-1969
- mmu-miR-329-3p
- mmu-miR-223-3p
- mmu-miR-466f-3p
- mmu-miR-1195
- mmu-miR-1946b
- mmu-miR-335-3p
- mmu-miR-764-3p
- mmu-miR-23a-3p
- mmu-miR-876-5p
